methanethiol oxidase activity
Sus scrofa, Gene Ontology annotations

Catalysis of the reaction: methanethiol + O2 + H2O = hydrogen sulfide + formaldehyde + H2O2 + H+.

Identifier: GO:0018549
Parent terms: is a oxidoreductase activity, acting on a sulfur group of donors, oxygen as acceptor
Aspect: molecular function
Evidence codes: IEA electronic annotation

Genes annotated directly (1):
- SELENBP1 (selenium binding protein 1): enables, IEA
